Organism: Homo sapiens
Source: Harmonizome dataset GO Molecular Function Annotations
Set type: molecular function
Association: gene-molecular function associations from curated gene annotations
Measurement: association by literature curation

Genes (12):
CASS4, CKB, CKM, CKMT2, CNTLN, KCNH1, KCNH2, KCNH3, KCNH4, KCNH5, KCNH8, MAP4K4

Gene list: phosphotransferase activity, nitrogenous group as acceptor
Catalysis of the transfer of a phosphorus-containing group from one compound (donor) to a nitrogenous group (acceptor). (Gene Ontology, GO_0016775)
Link: http://amigo.geneontology.org/amigo/term/GO:0016775
